# SNAI1 (snail family transcriptional repressor 1)

Organism: Homo sapiens
Source: TransmiR v3, ChIP-seq

Level 1: binding at a predicted promoter (5):
hsa-mir-12136 hsa-mir-4485 hsa-mir-4503 hsa-mir-4793 hsa-mir-7-3

Level 2: binding at a promoter supported by high-throughput data (3):
- hsa-mir-2909
- hsa-mir-5001
- hsa-mir-762
